positive regulation of stem cell differentiation
Homo sapiens, miEAA, miRPathDB GO Biological process mature

microRNAs (8):
- hsa-miR-138-5p
- hsa-miR-1-3p
- hsa-miR-140-5p
- hsa-miR-200a-3p
- hsa-miR-135b-5p
- hsa-miR-199a-5p
- hsa-miR-145-5p
- hsa-miR-206
